Organism: Arabidopsis thaliana
Source: Gene Ontology annotations
Aspect: cellular component
Evidence codes: IBA biological aspect of ancestor; IDA direct assay; IEA electronic annotation

Genes annotated directly (5):
- AT5G17410 (Spc97 / Spc98 family of spindle pole body (SBP) component): part of, IDA PMID:17714428; IBA
- GCP2: part of, IEA
- GIP1: part of, IDA PMID:22427335; IBA
- SPC98 (spindle pole body component 98): part of, IDA PMID:22427335; IBA
- TUBG1: part of, IEA

Genes annotated directly: part of, IBA (4):
AT1G20570, AT3G43610, GCP4, GIP2

GO term: gamma-tubulin complex
A multiprotein complex composed of gamma-tubulin and other non-tubulin proteins. Gamma-tubulin complexes are localized to microtubule organizing centers, and play an important role in the nucleation of microtubules. The number and complexity of non-tubulin proteins associated with these complexes varies between species.
Identifier: GO:0000930
Parent terms: is a protein-containing complex; part of microtubule organizing center
Child terms with annotated genes: gamma-tubulin ring complex (4)
